Organism: Caenorhabditis elegans
Source: WormEnrichr library GO Cellular Component GeneRIF Predicted zscore
Set type: genes predicted for the term from their co-expression with genes already linked to it

Genes (199):
adpr-1, agef-1, alkb-8, ama-1, apc-17, atl-1, atm-1, attf-3, B0511.12, bltp-2, bris-1, C28H8.3, cand-1, cbp-1, cdh-1, ceh-44, cfi-1, chc-1, cip-2A, cmtr-1, cogc-1, copa-1, cpsf-1, cyk-3, daf-2,
daf-8, dcaf-1, denn-4, dgk-1, dgk-4, dhhc-8, dip-2, ears-1, ecps-1, eel-1, egl-10, emb-4, epg-5, F09E5.10, F10G7.10, F46F11.1, F48E8.4, F54B3.1, fhip-1, fmi-1, fnip-2, gck-4, gcn-1, gei-8, gex-3,
gop-1, grk-2, H05C05.1, hcp-1, hecd-1, hgap-2, him-1, hpo-11, hum-2, ints-1, itsn-1, jac-1, larp-1, let-363, let-711, let-716, let-765, lin-13, lin-49, lpd-3, lrk-1, lrp-2, lst-6, M03C11.3, M04F3.5,
magi-1, magu-1, marc-6, max-1, mca-3, mel-28, mep-1, met-2, mig-38, mpz-1, mrck-1, mtm-10, nhl-2, nlr-1, npp-21, npp-3, npp-6, nsun-2, pad-1, par-1, par-3, par-4, pezo-1, phka-1, phkb-1,
phkg-1, pifk-1A, pis-1, pld-1, plx-1, plx-2, pmr-1, pole-1, pqn-87, prp-8, ptp-3, R06F6.8, rabx-5, rbc-1, rbc-2, rde-12, rga-9, rig-4, rike-1, rin-1, rme-8, rpm-1, rrf-3, sax-2, sax-7,
scc-2, scc-3, scpr-1, scyl-1, sdc-3, sel-2, set-16, sfa-1, slmp-1, slo-1, sma-1, sma-9, smc-4, smg-1, smgl-1, snf-6, snrp-200, snx-13, soap-1, spc-1, spt-5, ssl-1, syg-1, T04C9.1, T24B8.7,
tbc-17, tbc-9, tcer-1, ten-1, tftc-1, toe-1, top-2, top-3B, trm-2A, trr-1, ttc-7, tub-2, twk-39, ubr-1, ubr-4, unc-116, unc-16, unc-2, unc-26, unc-33, unc-40, unc-44, unc-70, unc-73, unc-79,
uso-1, vab-1, vab-10, vps-11, vps-13A, vps-13D, vps-15, vps-50, wdfy-3, xpd-1, Y39A1A.22, Y39G10AR.11, Y50D7A.8, Y64G10A.7, Y71F9B.6, Y71G12B.13, Y71H2B.8, Y75B8A.13, zfp-1, zfr-1, znfx-1, zoo-1, zyg-8, zyg-9

Gene list: dynactin complex (GO:0005869)
